Organism: Homo sapiens
Source: DSigDB
Evidence: text mining of abstracts

Genes named with it (41):
- AATF (apoptosis antagonizing transcription factor): PMID 23510099, 19766199, 24920233, 24920233, 24298210, 19879672
- ABCA1 (ATP binding cassette subfamily A member 1): PMID 24148604, 24647664, 23750815, 23837585, 23735482
- ACHE (acetylcholinesterase (Yt blood group)): PMID 20000694, 23912272, 23313795, 23063594, 24920233, 24484907
- ACKR5 (atypical chemokine receptor 5): PMID 23201450, 24680994, 22909101, 22862950, 23783345
- ALB (albumin): PMID 20422159, 20979353, 22860567, 21074979, 23876017, 22077851
- APP (amyloid beta precursor protein): PMID 20851115, 23948888, 22528780, 22008478, 22008478
- ATP8A2 (ATPase phospholipid transporting 8A2): PMID 21081803, 24021351, 20346967, 22214982, 22441600, 22956389
- AURKB (aurora kinase B): PMID 23272907, 24148604, 24760952, 19539623, 21535797, 24884355
- BBS9 (Bardet-Biedl syndrome 9): PMID 22876675, 19916501, 21246814, 23470334, 24359786, 21048422
- BCL2 (BCL2 apoptosis regulator): PMID 24530315, 24549762, 23088714, 22189539, 22093918, 24099426
- CASP3 (caspase 3): PMID 24549762, 21605616, 22141284, 22189539, 24403651, 22093918
- CBL (Cbl proto-oncogene): PMID 22588834, 22544347, 22548048, 21736771, 24884355, 23628454
- CDT1 (chromatin licensing and DNA replication factor 1): PMID 24198722, 19585475, 21466223, 21466223, 21792893, 24135452
- COX8C (cytochrome c oxidase subunit 8C): PMID 21301410, 22829699, 22134123, 25072199, 24350832, 22299585
- CYCS (cytochrome c, somatic): PMID 23022152, 21165570, 23499857, 25014533, 23351440, 24012531
- CYGB (cytoglobin): PMID 24479689, 23499857, 22422552, 23210792, 24662082
- EPHB2 (EPH receptor B2): PMID 24021351, 24647664, 23750815, 21756928, 23210792
- GPX1 (glutathione peroxidase 1): PMID 22037735, 23670213, 22454690, 21699017, 20727014, 20712430
- HBB (hemoglobin subunit beta): PMID 22012451, 24403651, 19914085, 21855597, 25014533
- IL10 (interleukin 10): PMID 23590821, 21053779, 23663887, 23760007, 24681039
- IL6 (interleukin 6): PMID 24292859, 24559067, 23867243, 23867243, 24095694, 21736771
- INS (insulin): PMID 24250392, 24407852, 24381639, 22548048, 24668568, 23399767
- ISYNA1 (inositol-3-phosphate synthase 1): PMID 24991108, 24745035, 21452600, 23867243, 23187035, 23627470
- LCN1 (lipocalin 1): PMID 24620687, 21049617, 22816269, 20656004, 23983376, 22145117
- LDHA (lactate dehydrogenase A): PMID 19592016, 21058242, 20712430, 20961399, 23022152, 21816145
- MPO (myeloperoxidase): PMID 24008111, 21491442, 20808785, 21931228, 23467948, 22079717
- MTOR (mechanistic target of rapamycin kinase): PMID 23871827, 23976949, 25026599, 20877208, 24249253, 24082338
- NR3C1 (nuclear receptor subfamily 3 group C member 1): PMID 22709719, 21740943, 22134123, 24654784, 20096342
- OPTN (optineurin): PMID 22441036, 21053779, 22487368, 21756928, 23210792, 23685195
- PRSS3 (serine protease 3): PMID 20007446, 23064706, 23124490, 21981000, 24516008
- REG3A (regenerating family member 3 alpha): PMID 21912858, 23976949, 25026599, 22956389, 22113884
- REXO1L1P (REXO1 like 1, pseudogene): PMID 20712430, 23773725, 21315567, 22441036, 20614905, 22778522
- RNASEH2A (ribonuclease H2 subunit A): PMID 24021351, 21165570, 21165570, 20015448, 20015448, 21857970
- ROS1 (ROS proto-oncogene 1, receptor tyrosine kinase): PMID 23344050, 19766199, 21423638, 20206255, 24381411, 22842013
- SLC7A1 (solute carrier family 7 member 1): PMID 23776312, 24019653, 24250392, 20623623, 21763845, 22066462
- SOD1 (superoxide dismutase 1): PMID 23926504, 23467948, 22666289, 22441600, 22134123, 22902988
- TAOK1 (TAO kinase 1): PMID 23867243, 21500970, 23970425, 23277230, 24637089, 22751795
- TNF (tumor necrosis factor): PMID 21500970, 22513183, 23391521, 21053779, 24417898, 24195750
- TP53 (tumor protein p53): PMID 23928508, 22509835, 24760952, 20540768, 23351440, 24637089
- TYR (tyrosinase): PMID 21535752, 22292957, 23561204, 21130832, 24920233, 23905018
- XDH (xanthine dehydrogenase): PMID 23768357, 23330610, 24381639, 21600261, 20521992, 21922915

Compound: Rutin trihydrate
